microspike
Canis lupus familiaris, Gene Ontology annotations

A dynamic, actin-rich projection extending from the surface of a migrating animal cell.

Identifier: GO:0044393
Parent terms: is a plasma membrane bounded cell projection
Aspect: cellular component
Evidence codes: IEA electronic annotation

Genes annotated directly (1):
- SDC3 (syndecan 3): located in, IEA
